Organism: Homo sapiens
Source: miEAA, miRTarBase mature

microRNAs (2):
- hsa-miR-215-5p
- hsa-miR-192-5p

microRNA set: NEIL3
